Organism: Homo sapiens
Source: Harmonizome dataset CTD Gene-Chemical Interactions
Set type: chemical
Association: gene-chemical associations by manual literature curation
Measurement: association by literature curation

Genes (15):
- PTGS2 (prostaglandin-endoperoxide synthase 2)
- CASP3 (caspase 3)
- RIPK1 (receptor interacting serine/threonine kinase 1)
- CTSB (cathepsin B)
- IL1B (interleukin 1 beta)
- NFKBIA (NFKB inhibitor alpha)
- CASP8 (caspase 8)
- ALB (albumin)
- XIAP (X-linked inhibitor of apoptosis)
- PTHLH (parathyroid hormone like hormone)
- IL6 (interleukin 6)
- MPO (myeloperoxidase)
- TNF (tumor necrosis factor)
- IL10 (interleukin 10)
- CASP9 (caspase 9)

Set: Ceruletide
A decapeptide comprising 5-oxoprolyl, glutamyl, aspartyl, O-sulfotyrosyl, threonyl, glycyl, tryptopyl, methionyl, aspartyl and phenylalaninamide residues in sequence. Found in the skins of certain Australian amphibians, it is an analogue of the gastrointestinal peptide hormone cholecystokinin and stimulates gastric, biliary, and pancreatic secretion. It is used in cases of paralysis of the intestine (paralytic ileus) and as a diagnostic aid in pancreatic malfunction. (Chemical Entities of Biological Interest Ontology, CHEBI_59219)
Link: http://ctdbase.org/detail.go?type=chem&acc=D002108
